GO term: SMN-Sm protein complex
Species: Sus scrofa
Database: Gene Ontology annotations
Description: A protein complex formed by the association of several methylated Sm proteins with the SMN complex; the latter contains the survival motor neuron (SMN) protein and at least eight additional integral components, including the Gemin2-8 and unrip proteins; additional proteins, including galectin-1 and galectin-3, are also found in the SMN-SM complex. The SMN-Sm complex is involved in spliceosomal snRNP assembly in the cytoplasm.
Identifier: GO:0034719
Parent terms: is a Sm-like protein family complex; part of cytoplasm
Child terms with annotated genes: SMN complex (9)
Aspect: cellular component
Evidence codes: IBA biological aspect of ancestor; IEA electronic annotation; ISS sequence or structural similarity

Genes annotated directly (5):
- SNRPE (small nuclear ribonucleoprotein polypeptide E): part of, IEA; ISS
- SNRPD2 (small nuclear ribonucleoprotein D2 polypeptide): part of, ISS
- SNRPD3 (small nuclear ribonucleoprotein D3 polypeptide): part of, IBA
- SNRPD1 (small nuclear ribonucleoprotein D1 polypeptide): part of, IBA; IEA
- SNRPG (small nuclear ribonucleoprotein polypeptide G): part of, IBA; IEA

Genes annotated directly: part of, IEA (9):
- DDX20 (DEAD-box helicase 20)
- GEMIN7 (gem nuclear organelle associated protein 7)
- GEMIN8 (gem nuclear organelle associated protein 8)
- GEMIN5 (gem nuclear organelle associated protein 5)
- STRAP (serine/threonine kinase receptor associated protein)
- LOC100624586 (small nuclear ribonucleoprotein-associated protein B)
- GEMIN4 (gem nuclear organelle associated protein 4)
- GEMIN6 (gem nuclear organelle associated protein 6)
- SNRPF (small nuclear ribonucleoprotein polypeptide F)

Further genes annotated to more specific terms (2):
FMR1, GEMIN2
